Etv5
Mus musculus, miEAA, NPInter mature

microRNAs (3):
- mmu-miR-1953
- mmu-miR-19a-3p
- mmu-miR-378a-3p
